# Polycystic Lipomembranous Osteodysplasia with Sclerosing Leukoencephaly

Organism: Rattus norvegicus
Source: Rat Genome Database disease ontology annotations
Evidence codes: ISO sequence orthology

Genes annotated directly (1):
- Tyrobp (transmembrane immune signaling adaptor Tyrobp): ISO from ClinVar

Further genes annotated to more specific terms (1):
- Trem2 (triggering receptor expressed on myeloid cells 2)

Identifier: DOID:9009089
Parent terms: is a autosomal recessive disease; is a osteochondrodysplasia; is a lipodystrophy
Child terms with annotated genes: Nasu-Hakola disease (2); Polycystic Lipomembranous Osteodysplasia with Sclerosing Leukoencephalopathy 2 (1)
